Organism: Mus musculus
Source: Enrichr library MGI Mammalian Phenotype 2017
Set type: genes associated with a phenotype

Genes (55):
Plaur, Ppt1, Ticam1, Sftpd, Tnf, Sirt7, Pzp2, Tbx21, Irf1, Runx3, Lilrb4a, Sphk1, Plat, Tbk1, Serpina6, Cd14, Sgms1, Mapkapk2, Ifng, Socs1, Cebpd, F2r, Mmp19, Irak4, Adora2b,
Sftpa1, Cd47, Plau, Aire, Tgif1, Il10, S1pr3, Pla2g4a, Mug1, Itgb2, Hif1a, Mep1a, Tlr3, Raph1, Ccr5, Cav1, Tlr4, Ido1, Il18, Myd88, Flg, Cd200, Sirt3, Gnai2, Olfm4,
Ptger4, Mir21a, Ffar2, Ahr, Mcam

Gene set: MP:0008713 abnormal cytokine level
